Set: TG(22:1(13Z)/18:2(9Z,12Z)/22:5(4Z,7Z,10Z,13Z,16Z))
Species: Homo sapiens
Database: Harmonizome dataset HMDB Metabolites of Enzymes
Link: http://www.hmdb.ca/metabolites/HMDB51672
Set type: metabolite
Association: protein-metabolite associations by manual literature curation
Measurement: association by literature curation

Genes (34):
- APOA1 (apolipoprotein A1)
- APOA4 (apolipoprotein A4)
- APOA5 (apolipoprotein A5)
- APOB (apolipoprotein B)
- APOC3 (apolipoprotein C3)
- APOE (apolipoprotein E)
- CD36 (CD36 molecule (CD36 blood group))
- CEL (carboxyl ester lipase)
- CES1 (carboxylesterase 1)
- CETP (cholesteryl ester transfer protein)
- CPT1A (carnitine palmitoyltransferase 1A)
- CPT1B (carnitine palmitoyltransferase 1B)
- CPT2 (carnitine palmitoyltransferase 2)
- DGAT1 (diacylglycerol O-acyltransferase 1)
- DGAT2 (diacylglycerol O-acyltransferase 2)
- LIPA (lipase A, lysosomal acid type)
- LIPC (lipase C, hepatic type)
- LIPE (lipase E, hormone sensitive type)
- LIPF (lipase F, gastric type)
- LIPG (lipase G, endothelial type)
- LPL (lipoprotein lipase)
- MGLL (monoglyceride lipase)
- MOGAT1 (monoacylglycerol O-acyltransferase 1)
- MOGAT2 (monoacylglycerol O-acyltransferase 2)
- MOGAT3 (monoacylglycerol O-acyltransferase 3)
- MTTP (microsomal triglyceride transfer protein)
- P4HB (prolyl 4-hydroxylase subunit beta)
- PLB1 (phospholipase B1)
- PNLIP (pancreatic lipase)
- PNLIPRP1 (pancreatic lipase related protein 1)
- PNLIPRP2 (pancreatic lipase related protein 2 (gene/pseudogene))
- PNPLA3 (patatin like domain 3, 1-acylglycerol-3-phosphate O-acyltransferase)
- PNPLA4 (patatin like domain 4, phospholipase and triacylglycerol lipase)
- SLC27A1 (solute carrier family 27 member 1)
